auxotrophy (pyridoxine)
Saccharomyces cerevisiae S288C, Saccharomyces Genome Database phenotype annotations

Parent terms: is a auxotrophy

Genes whose perturbation gives this phenotype (1):
- SNZ1 (pyridoxine biosynthesis protein SNZ1): null, classical genetics, requires pyridoxine for growth in the presence of thiamine, which represses SNZ2 and SNZ3 expression PMID:30498136
